Cellular inhibitor of apoptosis 1 (BIRC2)
Therapeutic Target Database, clinical trial target

Gene: BIRC2
Synonyms: hIAP2; hIAP-2; TNFR2TRAFsignaling complex protein 2; TNFR2-TRAF-signaling complex protein 2; RNF48; RING-type E3 ubiquitin transferase BIRC2; RING finger protein 48; MIHB; Inhibitor of apoptosis protein 2; IAP2; IAP homolog B; CIAP1; C-IAP1; Baculoviral IAP repeatcontaining protein 2; Baculoviral IAP repeat-containing protein 2; API1
Class: Acyltransferase
EC number: EC 2.3.2.27
Function: Acts as an E3 ubiquitin-protein ligase regulating NF-kappa-B signaling and regulates both canonical and non-canonical NF-kappa-B signaling by acting in opposite directions: acts as a positive regulator of the canonical pathway and suppresses constitutive activation of non-canonical NF-kappa-B signaling. The target proteins for its E3 ubiquitin-protein ligase activity include: RIPK1, RIPK2, RIPK3, RIPK4, CASP3, CASP7, CASP8, TRAF2, DIABLO/SMAC, MAP3K14/NIK, MAP3K5/ASK1, IKBKG/NEMO, IKBKE and MXD1/MAD1. Can also function as an E3 ubiquitin-protein ligase of the NEDD8 conjugation pathway, targeting effector caspases for neddylation and inactivation. Acts as an important regulator of innate immune signaling via regulation of Toll-like receptors (TLRs), Nodlike receptors (NLRs) and RIG-I like receptors (RLRs), collectively referred to as pattern recognition receptors (PRRs). Protects cells from spontaneous formation of the ripoptosome, a large multi-protein complex that has the capability to kill cancer cells in a caspase-dependent and caspase-independent manner. Suppresses ripoptosome formation by ubiquitinating RIPK1 and CASP8. Can stimulate the transcriptional activity of E2F1. Plays a role in the modulation of the cell cycle. Multi-functional protein which regulates not only caspases and apoptosis, but also modulates inflammatory signaling and immunity, mitogenic kinase signaling, and cell proliferation, as well as cell invasion and metastasis.

Drugs by highest clinical status
Phase 3: AT-406 (inhibitor)
Phase 2: Birinapant (modulator)
Patented: PMID25980951-Compound-18 (antagonist); PMID25980951-Compound-16 (antagonist); PMID25980951-Compound-17 (antagonist); PMID25980951-Compound-3 (antagonist); PMID25980951-Compound-4 (antagonist); PMID25980951-Compound-21 (antagonist); PMID25980951-Compound-42 (antagonist); PMID25980951-Compound-22 (antagonist); PMID25980951-Compound-37 (antagonist); PMID25980951-Compound-36 (antagonist); PMID25980951-Compound-20 (antagonist); PMID25980951-Compound-38 (antagonist); PMID25980951-Compound-5 (antagonist); PMID25980951-Compound-41 (antagonist); PMID25980951-Compound-19 (antagonist); PMID25980951-Compound-7 (antagonist); PMID25980951-Compound-6 (antagonist); PMID25980951-Compound-27 (antagonist); PMID25980951-Compound-43 (antagonist); PMID25980951-Compound-1 (antagonist); PMID25980951-Compound-44 (antagonist)
Investigative: BV-6 (inhibitor); EAPB0203; AZD5582 (antagonist)
